Ehlers-Danlos syndrome dermatosparaxis type
Homo sapiens, Rat Genome Database disease ontology annotations

An Ehlers-Danlos syndrome that is characterized by severe skin fragility, sagging, redundant skin and that has material basis in mutation in the gene encoding the procollagen protease ADAMTS2 on chromosome 5q35.

Identifier: DOID:0080733
Synonyms: ADAMTS2-RELATED CONDITION; dermatosparaxis; EDS7C; EDS VIIC; Ehlers-Danlos syndrome type VII, autosomal recessive
Parent terms: is a autosomal recessive disease; is a Ehlers-Danlos Syndrome Type 7
Evidence codes: EXP inferred from experiment; IAGP association of genotype and phenotype

Genes annotated directly (1):
- ADAMTS2 (ADAM metallopeptidase with thrombospondin type 1 motif 2): EXP from CTD; IAGP from ClinVar; IAGP from OMIM; 10 more
